Gene list: Increased B-1b Cell Number MP:0008169
Species: Mus musculus
Database: Enrichr library MGI Mammalian Phenotype Level 4 2024
Set type: genes associated with a phenotype
Resource: http://www.informatics.jax.org/

Genes (21):
Ebf1 Irf8 Itgb2 Jak3 Klhl14 Klhl6 Lnx1 Lta Pik3r1 Pnp Prkdc Ptpn6 Ptprc Rac2 Rasgrp1 Rorc Siglecg Spi1 Stk4 Tnip1 Xrcc5
